Organism: Homo sapiens
Source: Probes & Drugs

Targets (4):
- PRSS2 (serine protease 2): biochemical pActivity 7.2
- F2 (coagulation factor II, thrombin): biochemical pActivity 8.11
- PRSS1 (serine protease 1): biochemical pActivity 6.8
- F10 (coagulation factor X): biochemical pActivity 8.8

Compound: Ym60828
